GO term: regulation protein catabolic process at presynapse
Species: Homo sapiens
Database: Gene Ontology annotations
Description: Any process that modulates the frequency, rate or extent of the chemical reactions and pathways resulting in the breakdown of a protein at the presynapse.
Identifier: GO:0140251
Parent terms: is a regulation protein catabolic process at synapse
Aspect: biological process
Evidence codes: IDA direct assay; IEA electronic annotation; IMP mutant phenotype

Genes annotated directly (2):
- PRKN (parkin RBR E3 ubiquitin protein ligase): involved in, IEA
- RAB26 (RAB26, member RAS oncogene family): involved in, IDA (occurs in hippocampal formation) PMID:29084947; IMP (occurs in hippocampal formation) PMID:29084947
